# regulation of voltage-gated calcium channel activity

Organism: Homo sapiens
Source: Gene Ontology annotations
Aspect: biological process
Evidence codes: IMP mutant phenotype

Any process that modulates the frequency, rate or extent of voltage-gated calcium channel activity.

Genes annotated directly (1):
- HPCA (hippocalcin): involved in, IMP PMID:28398555

Further genes annotated to more specific terms (12):
CACNA1F, CACNB3, CALM1, CALM3, CBARP, CRHR1, FMR1, GPR35, NIPSNAP2, STAC, STAC2, STAC3

Identifier: GO:1901385
Synonyms: regulation of depolarization-activated voltage gated calcium channel activity; regulation of depolarization-activated voltage-gated calcium channel; regulation of depolarization-activated voltage-gated calcium channel activity; regulation of voltage gated calcium channel activity; regulation of voltage-dependent calcium channel activity; regulation of voltage-gated calcium ion channel activity
Parent terms: is a regulation of transmembrane transporter activity
Child terms with annotated genes: negative regulation of voltage-gated calcium channel activity (7); positive regulation of voltage-gated calcium channel activity (5)
